Disease: Phonophobia
Species: Homo sapiens
Database: DisGeNET, all sources
UMLS: C0751466
Class: Mental or Behavioral Dysfunction

Score 0.1 to 0.3 (16):
CREBBP EDNRA ELN EP300 ESR1 GTF2I LIMK1 OTX2 RFC2 SLC1A3 TNF CLIP2 BAZ1B GTF2IRD1 TBL2 MLXIPL

Score below 0.1, mostly text-mined (2):
ERBB2, SCN11A
